TRPS1
Homo sapiens, miEAA, NPInter mature

microRNAs (55):
- hsa-miR-106a-3p
- hsa-miR-106b-3p
- hsa-miR-10b-3p
- hsa-miR-126-3p
- hsa-miR-130a-3p
- hsa-miR-130b-3p
- hsa-miR-146a-3p
- hsa-miR-148a-3p
- hsa-miR-17-3p
- hsa-miR-18a-3p
- hsa-miR-19a-3p
- hsa-miR-19b-1-5p
- hsa-miR-203a-3p
- hsa-miR-20a-3p
- hsa-miR-20b-3p
- hsa-miR-218-1-3p
- hsa-miR-223-3p
- hsa-miR-23a-3p
- hsa-miR-23b-3p
- hsa-miR-23c
- hsa-miR-301a-3p
- hsa-miR-301b-3p
- hsa-miR-302a-3p
- hsa-miR-302b-3p
- hsa-miR-302c-3p
- hsa-miR-302d-3p
- hsa-miR-302e
- hsa-miR-3168
- hsa-miR-3180-3p
- hsa-miR-323a-3p
- hsa-miR-330-3p
- hsa-miR-34a-3p
- hsa-miR-3666
- hsa-miR-369-3p
- hsa-miR-372-3p
- hsa-miR-373-3p
- hsa-miR-4295
- hsa-miR-454-3p
- hsa-miR-493-3p
- hsa-miR-519d-3p
- hsa-miR-520a-3p
- hsa-miR-520b-3p
- hsa-miR-520c-3p
- hsa-miR-520d-3p
- hsa-miR-520e-3p
- hsa-miR-520f-3p
- hsa-miR-520g-3p
- hsa-miR-520h
- hsa-miR-524-3p
- hsa-miR-526b-3p
- hsa-miR-548c-3p
- hsa-miR-588
- hsa-miR-655-3p
- hsa-miR-656-3p
- hsa-miR-93-3p
